Organism: Saccharomyces cerevisiae S288C
Source: Saccharomyces Genome Database phenotype annotations

Genes whose perturbation gives this phenotype (1):
- GSC2 (1,3-beta-glucan synthase GSC2): null, classical genetics PMID:16272705

Phenotype: resistance to chemicals: decreased (FR901469 hydrochloride)
Parent terms: is a resistance to chemicals: decreased
